Organism: Homo sapiens
Source: miEAA, miRPathDB GO Biological process mature

microRNAs (34):
hsa-miR-200c-3p, hsa-miR-429, hsa-miR-22-3p, hsa-miR-4305, hsa-miR-100-5p, hsa-miR-133b, hsa-miR-518a-3p, hsa-miR-376c-3p, hsa-miR-135a-5p, hsa-miR-185-5p, hsa-miR-199a-3p, hsa-miR-200b-3p, hsa-miR-205-5p, hsa-miR-518b, hsa-miR-125b-5p, hsa-miR-1246, hsa-miR-744-5p, hsa-miR-101-3p, hsa-miR-106a-5p, hsa-miR-518c-3p, hsa-miR-140-5p, hsa-miR-224-5p, hsa-miR-203a-3p, hsa-miR-199a-5p, hsa-miR-9-5p,
hsa-miR-17-5p, hsa-miR-199b-5p, hsa-miR-126-3p, hsa-miR-6740-5p, hsa-miR-518d-3p, hsa-miR-125a-5p, hsa-miR-93-5p, hsa-miR-378a-3p, hsa-miR-182-5p

microRNA set: protein autophosphorylation
